# Akap8

Organism: Mus musculus
Source: miEAA, miRTarBase mature

microRNAs (15):
mmu-miR-10a-5p mmu-miR-10b-5p mmu-miR-1195 mmu-miR-1199-5p mmu-miR-139-5p mmu-miR-1839-5p mmu-miR-298-5p mmu-miR-3082-5p mmu-miR-3089-5p mmu-miR-339-5p mmu-miR-5135 mmu-miR-665-3p mmu-miR-709 mmu-miR-759 mmu-miR-804
